Organism: Rattus norvegicus
Source: Rat Genome Database disease ontology annotations
Evidence codes: ISO sequence orthology

Genes annotated directly (1):
- Mtx2 (metaxin 2): ISO from OMIM; ISO from ClinVar PMID:25741868

Disease: Mandibuloacral Dysplasia Progeroid Syndrome
Identifier: DOID:9007744
Synonyms: MDPS; PROGEROID MANDIBULOACRAL DYSPLASIA
Parent terms: is a progeria; is a Craniofacial Abnormalities
